Relations of Homo sapiens DHX36 in curated interaction databases, through Pathway Commons

DHX36 interacts with ABT1 (BioGRID) [PMID 33961781]; ACP6 (BioGRID) [PMID 17353931]; AGO1 (IntAct/BioGRID) [PMID 17932509]; AGO2 (IntAct/BioGRID) [PMID 17932509]; AKR7L (BioGRID) [PMID 33961781]; ANLN (BioGRID) [PMID 31586073]; APEX1 (BioGRID) [PMID 28986522]; APOBEC3D (BioGRID) [PMID 33961781]; ASB12 (BioGRID) [PMID 24337577]; ATG12 (IntAct/BioGRID) [PMID 17353931]; AURKA (BioGRID) [PMID 32989298]; AXL (IntAct/BioGRID) [PMID 35384245]; BCAR1 (IntAct) [PMID 28007913]; BIRC3 (BioGRID) [PMID 30948266]; BMI1 (IntAct) [PMID 34316702]; BRD7 (BioGRID) [PMID 30940648]; BYSL (IntAct/BioGRID) [PMID 26186194, 28514442, 33961781]; C1orf35 (BioGRID) [PMID 33961781]; CAND1 (IntAct/BioGRID) [PMID 21145461]; CBFB (IntAct) [PMID 20195357]; CCDC93 (IntAct/BioGRID) [PMID 26496610]; CCNF (BioGRID) [PMID 36114006]; CDK5RAP3 (IntAct) [PMID 17353931]; CEP135 (IntAct) [PMID 35709258]; CFTR (IntAct) [PMID 36012204].
DHX36 interacts with CGAS (BioGRID) [PMID 30471916]; CIAO1 (BioGRID) [PMID 37689310]; CIT (BioGRID) [PMID 31586073]; CLEC16A (BioGRID) [PMID 36538041]; CMTR1 (BioGRID) [PMID 30320910]; COPS5 (IntAct/BioGRID) [PMID 21145461]; CPEB1 (IntAct/BioGRID) [PMID 35140242]; CUL3 (IntAct/BioGRID) [PMID 21145461]; CUL5 (BioGRID) [PMID 35831314]; DAZL (BioGRID) [PMID 29395067]; DCAF4 (BioGRID) [PMID 37689310]; DDX3X (BioGRID) [PMID 29395067]; DDX5 (BioGRID) [PMID 26344197]; DDX55 (BioGRID) [PMID 33961781]; DHX15 (BioGRID) [PMID 35831314]; DHX9 (BioGRID) [PMID 35271311]; DISC1 (IntAct/BioGRID) [PMID 29961565, 31413325]; DOT1L (BioGRID) [PMID 35850772]; DPF2 (BioGRID) [PMID 28533407]; DUX4 (IntAct/BioGRID) [PMID 26816005]; E2F4 (BioGRID) [PMID 35253629]; ECT2 (BioGRID) [PMID 31586073]; EFTUD2 (BioGRID) [PMID 28515276]; EP300 (BioGRID) [PMID 33742100]; ERCC6 (BioGRID) [PMID 26030138].
DHX36 interacts with ESR1 (BioGRID) [PMID 33731348]; ESR2 (BioGRID) [PMID 29509190]; EZH2 (BioGRID) [PMID 24457600]; FAM120A (BioGRID) [PMID 33961781]; FGF3 (IntAct/BioGRID) [PMID 28514442, 33961781]; FGF8 (IntAct/BioGRID) [PMID 28514442, 33961781]; FGFBP1 (BioGRID) [PMID 33961781]; FLT1 (IntAct/BioGRID) [PMID 35384245]; FMR1 (IntAct) [PMID 32525608]; FSCN1 (BioGRID) [PMID 31298480]; FUBP1 (BioGRID) [PMID 22939629]; FUS (IntAct) [PMID 27460707]; G3BP1 (BioGRID) [PMID 24651521]; GABARAPL2 (IntAct) [PMID 20562859]; GATA1 (IntAct/BioGRID) [PMID 26186194, 33961781, 35140242]; GDI1 (BioGRID) [PMID 35831314]; GLDC (BioGRID) [PMID 34244482]; GSK3B (IntAct/BioGRID) [PMID 17353931]; GSPT2 (BioGRID) [PMID 33961781]; H1-2 (BioGRID) [PMID 33961781]; H1-4 (BioGRID) [PMID 33961781]; H2AB2 (BioGRID) [PMID 33961781]; H2AB3 (BioGRID) [PMID 33961781]; H2AC11 (BioGRID) [PMID 33961781]; H2AC13 (BioGRID) [PMID 33961781].
DHX36 interacts with H2AC15 (BioGRID) [PMID 33961781]; H2AC16 (BioGRID) [PMID 33961781]; H2AC17 (BioGRID) [PMID 33961781]; H2AC4 (BioGRID) [PMID 33961781]; H2AC8 (BioGRID) [PMID 33961781]; H2AJ (BioGRID) [PMID 33961781]; HABP4 (BioGRID) [PMID 28695742]; HARS1 (BioGRID) [PMID 35831314]; HEATR3 (BioGRID) [PMID 35271311]; HEBP1 (BioGRID) [PMID 22939629]; HECW2 (BioGRID) [PMID 24163370]; HEXIM1 (BioGRID) [PMID 29845934]; HINT1 (BioGRID) [PMID 22939629]; HMOX2 (IntAct) [PMID 32814053]; HNRNPA1 (BioGRID) [PMID 25324306, 26186194]; HNRNPAB (BioGRID) [PMID 35831314]; HNRNPC (BioGRID) [PMID 33961781]; HNRNPH1 (BioGRID) [PMID 35271311]; HNRNPU (BioGRID) [PMID 33961781]; HNRNPUL2 (BioGRID) [PMID 33961781]; IFI16 (BioGRID) [PMID 25693804]; IL7R (BioGRID) [PMID 23151878]; ILF2 (BioGRID) [PMID 33961781]; ILK (IntAct/BioGRID) [PMID 17353931]; IVNS1ABP (BioGRID) [PMID 23825951].
DHX36 interacts with JUN (IntAct) [PMID 25609649]; KIF23 (BioGRID) [PMID 31586073]; KRR1 (BioGRID) [PMID 33961781]; LARP4B (BioGRID) [PMID 29395067, 33961781]; LARP7 (BioGRID) [PMID 29845934]; LIN28A (IntAct/BioGRID) [PMID 24778252, 33961781, 34816099]; LIN28B (BioGRID) [PMID 33961781]; LRRC59 (BioGRID) [PMID 32788342]; LRRK2 (IntAct) [PMID 31046837]; MAFB (BioGRID) [PMID 31822558]; MAGEB2 (BioGRID) [PMID 33961781]; MAPRE1 (BioGRID) [PMID 35271311]; MAPT (IntAct) [PMID 35063084]; MEN1 (BioGRID) [PMID 35850772]; MEPCE (BioGRID) [PMID 29845934]; METTL14 (BioGRID) [PMID 36597993]; MEX3B (BioGRID) [PMID 29395067]; MIR1-1 (BioGRID) [PMID 28431233]; MIR1-2 (BioGRID) [PMID 28431233]; MIR106A (BioGRID) [PMID 28431233]; MIR106B (BioGRID) [PMID 28431233]; MIR107 (BioGRID) [PMID 28431233]; MIR10B (BioGRID) [PMID 28431233]; MIR128-1 (BioGRID) [PMID 28431233]; MIR128-2 (BioGRID) [PMID 28431233].
DHX36 interacts with MIR138-1 (BioGRID) [PMID 28431233]; MIR138-2 (BioGRID) [PMID 28431233]; MIR141 (BioGRID) [PMID 28431233]; MIR143 (BioGRID) [PMID 28431233]; MIR145 (BioGRID) [PMID 28431233]; MIR155 (BioGRID) [PMID 28431233]; MIR15A (BioGRID) [PMID 28431233]; MIR15B (BioGRID) [PMID 28431233]; MIR16-1 (BioGRID) [PMID 28431233]; MIR16-2 (BioGRID) [PMID 28431233]; MIR17 (BioGRID) [PMID 28431233]; MIR18A (BioGRID) [PMID 28431233]; MIR18B (BioGRID) [PMID 28431233]; MIR199A1 (BioGRID) [PMID 28431233]; MIR199A2 (BioGRID) [PMID 28431233]; MIR19A (BioGRID) [PMID 28431233]; MIR19B1 (BioGRID) [PMID 28431233]; MIR19B2 (BioGRID) [PMID 28431233]; MIR200A (BioGRID) [PMID 28431233]; MIR200B (BioGRID) [PMID 28431233]; MIR200C (BioGRID) [PMID 28431233]; MIR205 (BioGRID) [PMID 28431233]; MIR206 (BioGRID) [PMID 28431233]; MIR20A (BioGRID) [PMID 28431233]; MIR20B (BioGRID) [PMID 28431233].
DHX36 interacts with MIR21 (BioGRID) [PMID 28431233]; MIR214 (BioGRID) [PMID 28431233]; MIR221 (BioGRID) [PMID 28431233]; MIR222 (BioGRID) [PMID 28431233]; MIR25 (BioGRID) [PMID 28431233]; MIR29A (BioGRID) [PMID 28431233]; MIR29B1 (BioGRID) [PMID 28431233]; MIR29C (BioGRID) [PMID 28431233]; MIR31 (BioGRID) [PMID 28431233]; MIR34A (BioGRID) [PMID 28431233]; MIR34B (BioGRID) [PMID 28431233]; MIR34C (BioGRID) [PMID 28431233]; MIR363 (BioGRID) [PMID 28431233]; MIR429 (BioGRID) [PMID 28431233]; MIR451A (BioGRID) [PMID 28431233]; MIR7-2 (BioGRID) [PMID 28431233]; MIR7-3 (BioGRID) [PMID 28431233]; MIR9-1 (BioGRID) [PMID 28431233]; MIR9-2 (BioGRID) [PMID 28431233]; MIR92A1 (BioGRID) [PMID 28431233]; MIR92A2 (BioGRID) [PMID 28431233]; MIR93 (BioGRID) [PMID 28431233]; MIR98 (BioGRID) [PMID 28431233]; MIRLET7A1 (BioGRID) [PMID 28431233]; MIRLET7A2 (BioGRID) [PMID 28431233].
DHX36 interacts with MIRLET7A3 (BioGRID) [PMID 28431233]; MIRLET7B (BioGRID) [PMID 28431233]; MIRLET7C (BioGRID) [PMID 28431233]; MIRLET7D (BioGRID) [PMID 28431233]; MIRLET7E (BioGRID) [PMID 28431233]; MIRLET7F2 (BioGRID) [PMID 28431233]; MIRLET7G (BioGRID) [PMID 28431233]; MIRLET7I (BioGRID) [PMID 28431233]; MKI67 (IntAct/BioGRID) [PMID 26949251]; MOB3C (BioGRID) [PMID 37536630]; MOV10 (BioGRID) [PMID 29395067]; MRPS17 (BioGRID) [PMID 33961781]; MTERF3 (BioGRID) [PMID 32877691]; MYC (BioGRID) [PMID 29467282, 35013218, 36424410]; MYCN (BioGRID) [PMID 35013218]; NEIL1 (BioGRID) [PMID 33961781]; NFX1 (BioGRID) [PMID 31059266]; NPM1 (BioGRID) [PMID 35271311]; NR2C2 (BioGRID) [PMID 30463901]; NTRK1 (BioGRID) [PMID 25921289]; NUP42 (BioGRID) [PMID 33961781]; NUP50 (BioGRID) [PMID 35831314]; PABPC5 (BioGRID) [PMID 33961781]; PAGE4 (BioGRID) [PMID 32698014]; PAIP1 (BioGRID) [PMID 33961781].
DHX36 interacts with PAK2 (BioGRID) [PMID 35831314]; PANK2 (IntAct/BioGRID) [PMID 17353931]; PARVA (IntAct/BioGRID) [PMID 17353931]; PCBP1 (BioGRID) [PMID 27684187]; PDGFB (BioGRID) [PMID 33961781]; PHB1 (IntAct/BioGRID) [PMID 20195357, 27025967]; PLEKHA4 (BioGRID) [PMID 31091453]; PRKAB1 (IntAct/BioGRID) [PMID 17353931]; PRKN (BioGRID) [PMID 35509820]; PRR3 (BioGRID) [PMID 33961781]; PSPC1 (BioGRID) [PMID 35271311]; PTGES3 (BioGRID) [PMID 22939629]; PURG (BioGRID) [PMID 33961781]; PYHIN1 (BioGRID) [PMID 28077445]; RAN (IntAct) [PMID 32814053]; RARA (BioGRID) [PMID 35271311]; RBM19 (BioGRID) [PMID 33961781]; RBM3 (BioGRID) [PMID 33961781]; RBM39 (BioGRID) [PMID 28302793]; RBM4B (BioGRID) [PMID 33961781]; RBMS2 (BioGRID) [PMID 33961781]; RBMX (BioGRID) [PMID 26186194]; RC3H1 (BioGRID) [PMID 30209976]; RC3H2 (BioGRID) [PMID 30209976]; RECQL4 (BioGRID) [PMID 29229926].
DHX36 interacts with RECQL5 (BioGRID) [PMID 26344197]; RICTOR (IntAct/BioGRID) [PMID 17461779]; RIGI (BioGRID) [PMID 24651521]; RIOK1 (BioGRID) [PMID 21081503]; RNF113A (BioGRID) [PMID 35819319]; RNF43 (BioGRID) [PMID 35676246]; RPA1 (BioGRID) [PMID 24332808]; RPA2 (BioGRID) [PMID 24332808]; RPA3 (BioGRID) [PMID 24332808]; RPL13 (BioGRID) [PMID 33961781]; RPL15 (BioGRID) [PMID 33961781]; RPL17 (BioGRID) [PMID 33961781]; RPL19 (BioGRID) [PMID 33961781]; RPL23A (BioGRID) [PMID 33961781]; RPL26L1 (BioGRID) [PMID 33961781]; RPL27A (BioGRID) [PMID 33961781]; RPL31 (BioGRID) [PMID 33961781]; RPL5 (BioGRID) [PMID 35271311]; RPS10 (BioGRID) [PMID 33961781]; RPS13 (BioGRID) [PMID 33961781]; RPS16 (BioGRID) [PMID 33961781]; RPS19 (BioGRID) [PMID 33961781]; RPS2 (BioGRID) [PMID 33961781]; RPS24 (BioGRID) [PMID 33961781]; RPS3 (BioGRID) [PMID 33961781].
DHX36 interacts with RPS6 (BioGRID) [PMID 33961781]; RPS9 (IntAct) [PMID 17461779]; RPSA (BioGRID) [PMID 33961781]; RPSA2 (BioGRID) [PMID 33961781]; RUNX1 (BioGRID) [PMID 28533407]; RYBP (IntAct) [PMID 34316702]; S100A6 (BioGRID) [PMID 22939629]; SEPTIN7 (BioGRID) [PMID 22939629]; SERBP1 (BioGRID) [PMID 28695742]; SIRT7 (BioGRID) [PMID 22586326]; SLFN11 (BioGRID) [PMID 33536335]; SNRNP70 (BioGRID) [PMID 29802200]; SRSF1 (BioGRID) [PMID 33961781]; SRSF3 (BioGRID) [PMID 33961781]; SRSF5 (BioGRID) [PMID 33961781]; SRSF6 (BioGRID) [PMID 33961781]; SRSF7 (BioGRID) [PMID 33961781]; SSB (BioGRID) [PMID 35271311]; STAU1 (BioGRID) [PMID 29395067, 30948266]; SURF6 (BioGRID) [PMID 33961781]; SYNCRIP (BioGRID) [PMID 33961781, 35831314]; TAGLN2 (BioGRID) [PMID 22939629]; TARDBP (BioGRID) [PMID 20020773]; TBRG4 (BioGRID) [PMID 32877691]; TGOLN2 (BioGRID) [PMID 35696571].
DHX36 interacts with TIPARP (BioGRID) [PMID 35439318]; TLR1 (HPRD) [PMID 16482509]; TP53 (BioGRID) [PMID 32807901]; TRIM25 (BioGRID) [PMID 29117863]; TRIM31 (BioGRID) [PMID 34650049]; TRIM50 (BioGRID) [PMID 28431233]; TRIM67 (BioGRID) [PMID 36215168]; UFL1 (BioGRID) [PMID 32807901]; UNK (BioGRID) [PMID 25737280]; VPS33B (BioGRID) [PMID 29778605]; WWOX (BioGRID) [PMID 24550385]; YBX2 (BioGRID) [PMID 33961781]; ZBTB38 (IntAct/BioGRID) [PMID 26186194, 28514442, 33961781]; ZC3H7A (BioGRID) [PMID 29395067]; ZC3HAV1 (BioGRID) [PMID 29395067]; ZFP36 (BioGRID) [PMID 21964062]; ZNF263 (BioGRID) [PMID 32051553]; ZNF346 (BioGRID) [PMID 33961781]; ZNF574 (BioGRID) [PMID 33961781]; ZNF668 (BioGRID) [PMID 33961781]; ZNF777 (BioGRID) [PMID 33961781]; ZRANB1 (BioGRID) [PMID 35944360].